Phenotype: Methylmalonic aciduria
Organism: Homo sapiens
Source: Human Phenotype Ontology gene annotations
Increased concentration of methylmalonic acid in the urine.
Identifier: HP:0012120
Synonyms: High blood methylmalonic acid levels; Methymalonicaciduria
Parent terms: is a Elevated urinary dicarboxylic acid level

Genes with this phenotype in their diseases (25):
- ABCD4 (ATP binding cassette subfamily D member 4): methylmalonic acidemia with homocystinuria, type cblJ (OMIM:614857, 2/2)
- ACSF3 (acyl-CoA synthetase family member 3): combined malonic and methylmalonic acidemia (OMIM:614265); Combined malonic and methylmalonic acidemia (ORPHA:289504, very frequent)
- ALDH6A1 (aldehyde dehydrogenase 6 family member A1): methylmalonate semialdehyde dehydrogenase deficiency (OMIM:614105, 1/1)
- CBLIF (cobalamin binding intrinsic factor): Congenital intrinsic factor deficiency (ORPHA:332, occasional)
- CD320 (CD320 molecule): methylmalonic acidemia due to transcobalamin receptor defect (OMIM:613646, 1/1)
- ETFA (electron transfer flavoprotein subunit alpha): multiple acyl-CoA dehydrogenase deficiency (OMIM:231680, 1/4)
- ETFB (electron transfer flavoprotein subunit beta): multiple acyl-CoA dehydrogenase deficiency (OMIM:231680, 1/4)
- ETFDH (electron transfer flavoprotein dehydrogenase): multiple acyl-CoA dehydrogenase deficiency (OMIM:231680, 1/4)
- HCFC1 (host cell factor C1): methylmalonic acidemia with homocystinuria, type cblX (OMIM:309541, 11/11)
- IARS2 (isoleucyl-tRNA synthetase 2, mitochondrial): Leigh syndrome (ORPHA:506, occasional)
- LMBRD1 (LMBR1 domain containing 1): Methylmalonic acidemia with homocystinuria type cblF (ORPHA:79284, very frequent); methylmalonic aciduria and homocystinuria type cblF (OMIM:277380, 12/12)
- MCEE (methylmalonyl-CoA epimerase): methylmalonic acidemia due to methylmalonyl-CoA epimerase deficiency (OMIM:251120, 2/2)
- MLYCD (malonyl-CoA decarboxylase): malonic aciduria (OMIM:248360); Malonic aciduria (ORPHA:943, very frequent)
- MMAA (metabolism of cobalamin associated A): methylmalonic aciduria, cblA type (OMIM:251100, 1/1)
- MMAB (metabolism of cobalamin associated B): methylmalonic aciduria, cblB type (OMIM:251110, 11/11)
- MMACHC (metabolism of cobalamin associated C): Methylmalonic acidemia with homocystinuria, type cblC (ORPHA:79282, very frequent); methylmalonic aciduria and homocystinuria type cblC (OMIM:277400)
- MMADHC (metabolism of cobalamin associated D): methylmalonic aciduria and homocystinuria type cblD (OMIM:277410, 3/3); methylmalonic acidemia cblD type (OMIM:620953, 2/2)
- MMUT (methylmalonyl-CoA mutase): methylmalonic aciduria due to methylmalonyl-CoA mutase deficiency (OMIM:251000, 267/267)
- PRDX1 (peroxiredoxin 1): methylmalonic aciduria and homocystinuria type cblC (OMIM:277400)
- SFXN4 (sideroflexin 4): growth and developmental delay-hypotonia-vision impairment-lactic acidosis syndrome (OMIM:615578, 1/2)
- SUCLA2 (succinate-CoA ligase ADP-forming subunit beta): mitochondrial DNA depletion syndrome, encephalomyopathic form with methylmalonic aciduria (OMIM:612073, 10/10); Mitochondrial DNA depletion syndrome, encephalomyopathic form with methylmalonic aciduria (ORPHA:1933, very frequent)
- SUCLG1 (succinate-CoA ligase GDP/ADP-forming subunit alpha): mitochondrial DNA depletion syndrome 9 (OMIM:245400, 2/2); Fatal infantile lactic acidosis with methylmalonic aciduria (ORPHA:17, obligate)
- TAMM41 (TAM41 mitochondrial translocator assembly and maintenance homolog): combined oxidative phosphorylation deficiency 56 (OMIM:620139, 1/2)
- TCN2 (transcobalamin 2): transcobalamin II deficiency (OMIM:275350, 4/4); Transcobalamin II deficiency (ORPHA:859, very frequent)
- THAP11 (THAP domain containing 11): Methylmalonic Aciduria and Homocystinuria, cblL Type (OMIM:620940, 1/1)

Genes in whose patients this phenotype was looked for and not seen (3):
- MMADHC : Homocystinuria-megaloblastic anemia cblD type (OMIM:620952, 0/1)
- MTR (5-methyltetrahydrofolate-homocysteine methyltransferase): methylcobalamin deficiency type cblG (OMIM:250940, 0/4)
- MTRR (5-methyltetrahydrofolate-homocysteine methyltransferase reductase): methylcobalamin deficiency type cblE (OMIM:236270, 0/2)
